# Chronic lung disease

Organism: Homo sapiens
Source: DisGeNET, all sources
Class: Disease or Syndrome

Score 0.1 to 0.3 (24):
- CFTR (CF transmembrane conductance regulator)
- TGFB1 (transforming growth factor beta 1)
- SFTPB (surfactant protein B)
- BLM (BLM RecQ like helicase)
- SERPINH1 (serpin family H member 1)
- LRBA (LPS responsive beige-like anchor protein)
- FCGR2A (Fc gamma receptor IIa)
- FGF14 (fibroblast growth factor 14)
- FOXE1 (forkhead box E1)
- HABP2 (hyaluronan binding protein 2)
- PEPD (peptidase D)
- DNAH11 (dynein axonemal heavy chain 11)
- RIPK1 (receptor interacting serine/threonine kinase 1)
- MINPP1 (multiple inositol-polyphosphate phosphatase 1)
- KIAA0586 (KIAA0586)
- LAT (linker for activation of T cells)
- AFF4 (ALF transcription elongation factor 4)
- MAGEL2 (MAGE family member L2)
- INPP5E (inositol polyphosphate-5-phosphatase E)
- NSD1 (nuclear receptor binding SET domain protein 1)
- CSPP1 (centrosome and spindle pole associated protein 1)
- ITCH (itchy E3 ubiquitin protein ligase)
- LRRC56 (leucine rich repeat containing 56)
- FAM120AOS (family with sequence similarity 120 member A opposite strand)

Score below 0.1, mostly text-mined (109):
GPT, THPO, ALB, IL6, CXCL8, SERPINA1, SFTPC, COPD, ABCA3, AFP, BCL2, CCN2, CYP3A4, F2, IL10, ABCB4, NKX2-1, TNF, VEGFA, A2M, ADA, ADH1B, ADH1C, ADORA2B, ANGPT2,
AOC2, ARSA, CASP3, CAV1, CEACAM5, CEACAM3, CEACAM7, CLCA1, CLTC, CPB2, CRP, CYP1A2, CYP2C19, CYP2C9, DLAT, DNMT1, SLC26A3, ELANE, SERPINB1, ELN, FGF10, FLT1, GRP, GSK3B, GSTM1,
GSTT1, HBG2, HLA-DRB1, HMGB1, IFI27, IGF1, IGF1R, IGF2, IL1B, IL2, IL13, KRT18, LGALS3BP, LOXL1, MLH1, MMP9, MPL, MRC1, MSH2, CEACAM6, NTRK1, OGG1, PRDX1, PDGFA, PRRX1,
PSG2, RBP4, SERPINB3, CCL2, CCL5, SFTPD, SLC2A1, SLC4A1, SPP1, ADAM17, TAP2, TGFA, VDR, AOC3, ADIPOQ, CHST3, APPBP2, FBLN5, GNLY, FSTL1, BRD4, GDE1, HAMP, SLC26A6, GGTLC1,
NLRP3, RBM45, SLC36A1, HCA1, MIRLET7B, MIR331, PLF, MIR1307, LOC102724197

UMLS: C0746102
